CTCF (CCCTC-binding factor)
Homo sapiens, ChEA3 tissue library, adipose

Content: genes co-expressed with the factor in samples of this tissue

Co-expressed genes (300):
PUM1, CLDN18, VEZF1, HNRNPA2B1, FBXW2, HNRNPA3, HSP90AB3P, HNRNPK, DDX3X, PPP2R2A, PPIAP22, BRCA1, KDM6A, SYNCRIP, KMT5B, MSL2, CDK8, DDX5, PPP4R3A, CNOT6, SNW1, PAFAH1B1, TBL1X, LSM14A, BCORL1,
ZCCHC8, EWSR1, HNRNPA1L2, EMSY, CELF1, OAZ2, EIF4G2, MEF2A, FASLG, TOX3, ZFP2, FAM120A, ADCY10P1, WDR20, RASSF9, BATF2, MCM8, GOLPH3L, PTGDR, LGALSL, RAB6C, XPO7, FOXA1, PLCB4, CYP4F11,
SRSF1, RP11-411B10.8, TSPAN7, CRIP3, SPATA6, PFN1P1, U2SURP, ZNF318, RP11-759L5.2, RP11-288C17.1, SEC14L3, RP11-265B8.5, THAP12P9, AC125238.2, SUMO1P1, RP4-580O19.2, PON1, TUBB8, DNAI2, TBX4, HLA-DRB8, RP11-666O2.5, PRKAR1AP1, RP11-77I22.4, RP11-512F24.1,
YWHAQP7, PUM2, AL138479.3, HNRNPCP10, RP11-481K9.4, CTD-2501O3.2, CTD-2102P23.1, RPS23P7, RP1-22N22.1, RPL10L, DDX6P1, RP11-804H8.5, RP11-641C17.1, CTB-85P21.1, IRX4, RPL29P24, KRT18P43, RP11-334L9.1, CDC42P5, BTF3L4P3, RP11-166J22.1, RP6-218J18.2, CTD-2122P11.1, SEPTIN7P8, SMC1A,
RP13-75G22.1, FUBP1, RP11-369G6.2, HNRNPH1P3, GRIPAP1, HMGB1P12, RPL21P6, RPS4XP19, TUBB8P6, RP5-836E8.1, RPS19P1, UBBP1, UBBP4, CNN2P10, RP11-343B5.1, RP11-1012A1.7, RP11-272G22.2, ATP6V1E1P1, CTC-448F2.3, HSP90AB6P, SFTA3, RP3-406A7.3, RP11-447H19.1, CTBP2P7, HNRNPKP1,
TIPIN, AC091654.7, NKX2-1, RP11-329A14.2, HNRNPA1P18, RP11-147K6.2, CALM2P3, RP11-126D17.1, RP3-406A7.1, SP3P, RAP1AP, HMGN2P40, RP11-77P16.1, ARL6IP1P1, MACROD2, RP11-305L7.5, VEZF1P1, RP11-452K20.1, YWHAEP5, RP11-829H16.2, FLT1P1, PHF2P2, RP4-803A2.1, AC010492.2, H3P38,
RP11-615I2.3, VTI1BP3, RP11-490K7.1, RP11-416L21.2, RPL31P11, RP1-182O16.1, HSPD1P7, COX5BP1, CYCSP48, HNRNPA1P64, HNRNPA3P2, RP11-204K16.1, SEPTIN7P7, RP11-215P8.1, RP11-543B16.2, RP11-129H15.4, RP11-313E4.1, EIF4A1P6, ENTR1P2, RP11-367J7.4, RP11-286H14.4, TUBB4BP2, AC104076.2, AC108039.1, AC114755.4,
PFN1P11, RP11-389O22.4, BTF3P7, PSMC1P11, RPSAP28, VDAC2P2, RP11-214N15.5, RPL21P13, MYL6P2, PA2G4P2, SNAP23P1, RP11-39C10.1, SLC25A5P5, RP11-567G24.1, AC009502.1, RPS15AP9, RP11-458F8.3, RP11-385M4.2, NPM1P43, SGMS1, RPSAP31, HNRNPA3P15, THAP12P6, RPL36AP6, AC006445.6,
RP11-1084J3.1, CTNNA1P1, FOXJ1, RP11-104D3.2, PSMC1P3, FCF1P6, KRT8P5, DAZAP2P1, RANP5, CTD-2061E19.1, TUBB1P1, AF131215.1, RPL18P13, AC017081.2, CCT5P2, TUBB8P9, GNAI2P1, RP1-3E10.2, RPS4XP21, BTF3L4P1, TUBB4BP7, RP4-775C13.1, IGBP1P4, TBPL2, RPS4XP10,
NOL8, PKLR, CCT4P1, RP11-229A12.2, RP11-90H3.1, TUBAP2, ARL2BPP2, RP11-28P17.3, ST13P18, DYNLL1P3, RP11-356M20.1, CDV3P1, RP11-440K22.1, CYCSP33, BTF3P4, GSTA7P, RP5-972B16.2, RP11-956A19.1, HNRNPH1P2, EIF5P1, EIF3LP3, RPL34P33, AC099535.4, RP11-30M20.1, RANP6,
HSPD1P8, RP1-136J15.5, RPSAP11, CFL1P4, RPL12P4, HNRNPA1P56, CTD-2200P10.1, RPS8P6, PPP1R2P6, RP11-347H15.2, RP11-543E8.2, RPSAP25, RPL5P29, AC078899.1, RHBDF1P1, PKP4, AC017079.3, HSP90AA5P, ZMYND11, SERBP1P3, RPS8P3, RPL17P51, RP11-676M6.1, AC009413.2, CTC-398G3.2,
BRD7P5, ZFYVE9P1, KRT19P1, SAR1AP1, RP11-161H23.10, RP3-417G15.1, AC068137.13, ACTN4P1, RP1-146I3.1, RP11-379K17.5, SBF1P1, RPL12P21, KCTD9P5, ATP5F1AP7, RP11-296A18.5, KRT8P45, SUMO4, RP3-486I3.4, RPSAP23, RAP1BP1, RNF38, SETP1, RP11-730G20.2, RPS15AP25, RP11-137N23.1
